phosphatidylglycerol biosynthetic process (GO:0006655)
Homo sapiens, miEAA, GO Annotations indirect mature

microRNAs (154):
hsa-miR-101-3p, hsa-miR-106b-5p, hsa-miR-1224-3p, hsa-miR-1227-3p, hsa-miR-122b-3p, hsa-miR-1233-5p, hsa-miR-1234-3p, hsa-miR-1249-5p, hsa-miR-1260a, hsa-miR-1260b, hsa-miR-1273h-5p, hsa-miR-128-3p, hsa-miR-1296-3p, hsa-miR-1321, hsa-miR-149-3p, hsa-miR-150-5p, hsa-miR-155-5p, hsa-miR-15a-5p, hsa-miR-15b-5p, hsa-miR-16-5p, hsa-miR-17-5p, hsa-miR-1827, hsa-miR-185-3p, hsa-miR-1910-3p, hsa-miR-195-5p,
hsa-miR-198, hsa-miR-199a-5p, hsa-miR-19a-3p, hsa-miR-19b-3p, hsa-miR-205-3p, hsa-miR-20a-5p, hsa-miR-20b-5p, hsa-miR-21-3p, hsa-miR-21-5p, hsa-miR-216a-3p, hsa-miR-2355-3p, hsa-miR-2467-3p, hsa-miR-27a-3p, hsa-miR-27b-3p, hsa-miR-30b-3p, hsa-miR-30d-5p, hsa-miR-3137, hsa-miR-3151-5p, hsa-miR-3176, hsa-miR-3190-5p, hsa-miR-320a-3p, hsa-miR-335-5p, hsa-miR-340-3p, hsa-miR-3612, hsa-miR-3614-5p,
hsa-miR-365a-3p, hsa-miR-365b-3p, hsa-miR-3662, hsa-miR-3664-3p, hsa-miR-3681-3p, hsa-miR-3689a-3p, hsa-miR-3689b-3p, hsa-miR-3689c, hsa-miR-374b-5p, hsa-miR-377-5p, hsa-miR-3909, hsa-miR-3922-3p, hsa-miR-3926, hsa-miR-3929, hsa-miR-3937, hsa-miR-4257, hsa-miR-4271, hsa-miR-4283, hsa-miR-432-3p, hsa-miR-4328, hsa-miR-4433a-3p, hsa-miR-4478, hsa-miR-4480, hsa-miR-4489, hsa-miR-4492,
hsa-miR-4498, hsa-miR-4505, hsa-miR-4510, hsa-miR-4517, hsa-miR-4537, hsa-miR-455-3p, hsa-miR-4684-5p, hsa-miR-4695-5p, hsa-miR-4711-5p, hsa-miR-4725-3p, hsa-miR-4728-5p, hsa-miR-4739, hsa-miR-4747-5p, hsa-miR-4756-5p, hsa-miR-4768-3p, hsa-miR-4779, hsa-miR-4795-5p, hsa-miR-484, hsa-miR-485-5p, hsa-miR-494-3p, hsa-miR-5001-5p, hsa-miR-5004-5p, hsa-miR-510-5p, hsa-miR-512-5p, hsa-miR-513a-5p,
hsa-miR-5196-5p, hsa-miR-519d-3p, hsa-miR-520a-5p, hsa-miR-525-5p, hsa-miR-548s, hsa-miR-5571-5p, hsa-miR-5690, hsa-miR-5787, hsa-miR-6086, hsa-miR-6127, hsa-miR-6129, hsa-miR-6130, hsa-miR-6133, hsa-miR-6134, hsa-miR-615-5p, hsa-miR-627-3p, hsa-miR-6499-3p, hsa-miR-650, hsa-miR-6500-3p, hsa-miR-6511a-5p, hsa-miR-6515-5p, hsa-miR-6516-5p, hsa-miR-665, hsa-miR-6742-5p, hsa-miR-6749-3p,
hsa-miR-676-3p, hsa-miR-6771-3p, hsa-miR-6778-5p, hsa-miR-6779-5p, hsa-miR-6780a-5p, hsa-miR-6780b-5p, hsa-miR-6783-5p, hsa-miR-6785-5p, hsa-miR-6797-5p, hsa-miR-6799-5p, hsa-miR-6827-3p, hsa-miR-6832-3p, hsa-miR-6840-3p, hsa-miR-6852-3p, hsa-miR-6872-5p, hsa-miR-6883-5p, hsa-miR-6884-5p, hsa-miR-6894-5p, hsa-miR-7106-5p, hsa-miR-7107-5p, hsa-miR-7154-3p, hsa-miR-7160-5p, hsa-miR-7162-3p, hsa-miR-762, hsa-miR-7704,
hsa-miR-7854-3p, hsa-miR-7977, hsa-miR-92a-2-5p, hsa-miR-93-5p
